Organism: Homo sapiens
Source: Enrichr library Orphanet Augmented 2021
Set type: genes associated with a disease
Resource: http://www.orphadata.org/

Genes (100):
A1CF, ABCG8, ADGRG7, ADH6, ALDOB, AMBP, ANKS4B, ANXA13, APOA4, APOC3, APOH, ARSL, C3orf85, CCDC198, CCL15, CDH17, CDHR5, CHDH, CLDN2, CLRN3, CREB3L3, CYP2B6, CYP2C18, CYP2C9, DDC,
ELF3, EPS8L3, ERLN, EXOC3L4, F11, F2, FABP1, FGA, FGB, FOXA2, FOXA3, GBA3, GCNT3, GJB1, GOLT1A, GPX2, GSTA1, GSTA2, GUCA2B, HABP2, HGD, HMGCS2, HNF1A, HNF1B, HNF4A,
HNF4G, IHH, ISX, KIF12, KNG1, KRT20, LGALS4, LRRC31, MIA2, MOGAT2, MUC13, NPC1L1, NR0B2, NR1H4, NR1I2, OTC, PCK1, PIGR, PLA2G12B, PRAP1, PRODH2, RNF186, SERPINA4, SERPINA6, SGK2,
SHH, SLC17A1, SLC17A4, SLC2A2, SLC39A5, SLC3A1, SLC51B, SMLR1, SPINK1, TINAG, TM4SF4, TM4SF5, TMEM82, TMPRSS2, TRIM15, TRIM31, TSPAN8, UGT1A1, UGT1A9, UGT2A3, UGT2B15, UGT2B7, USH1C, VIL1, ZG16

Set: HNF1B-related autosomal dominant tubulointerstitial kidney disease ORPHA:93111
